2-(3-amino-3-carboxypropyl)histidine synthase activity
Dictyostelium discoideum, Gene Ontology annotations

Catalysis of the reaction S-adenosyl-L-methionine + L-histidine-[translation elongation factor 2] = S-methyl-5-thioadenosine + 2-[(3S)-3-amino-3-carboxypropyl]-L-histidine-[translation elongation factor 2].

Identifier: GO:0090560
Parent terms: is a transferase activity, transferring alkyl or aryl (other than methyl) groups
Aspect: molecular function
Evidence codes: IEA electronic annotation; ISS sequence or structural similarity

Genes annotated directly (2):
- dph1 (diphthamide biosynthesis protein 1): contributes to, ISS | enables, IEA; ISS
- dph2 (diphthamide biosynthesis protein 2): contributes to, ISS | enables, IEA
